GO term: epithelial to mesenchymal transition
Species: Xenopus tropicalis
Database: Gene Ontology annotations
Description: A transition where an epithelial cell loses apical/basolateral polarity, severs intercellular adhesive junctions, degrades basement membrane components and becomes a migratory mesenchymal cell.
Identifier: GO:0001837
Synonyms: EMT; epithelial-mesenchymal transition; mesenchymal cell differentiation from epithelial cell
Parent terms: is a mesenchymal cell differentiation
Child terms with annotated genes: neural crest formation (17); cardiac epithelial to mesenchymal transition (1)
Aspect: biological process
Evidence codes: IBA biological aspect of ancestor; ISS sequence or structural similarity

Genes annotated directly (3):
- akna (AT-hook transcription factor): involved in, IBA
- tgfbr3 (transforming growth factor beta receptor III): involved in, IBA
- loxl2 (lysyl oxidase like 2): acts upstream of or within, ISS

Further genes annotated to more specific terms (18):
foxd3 hes4 id3 irx1 kbtbd8 olfm1 pax3 pax7 pbx1 snai1 snai2 sox10 sox8 sox9 zic2 zic3 zic4 zic5
